Organism: Mus musculus
Source: MSigDB 2026.2.Mm, Mammalian Phenotype Ontology

Members (16):
Pclaf, Irf4, Tmem127, Plpp6, Vps13a, Bcl11a, Gmds, Sppl2a, Flt3, Flt3l, Siglech, Gpr183, Ikzf1, Stat2, Tyk2, Zdhhc2

Set: MP_DECREASED_PLASMACYTOID_DENDRITIC_CELL_NUMBER
reduced number of phagocytic dendritic cells that are morphologically similar to plasma cells, but do not express B lineage markers, and produce large amounts of alpha/beta interferons (IFN-/) in response to viral and bacterial stimuli
Exact source: MP:0008124
